Organism: Homo sapiens
Source: Enrichr library Rare Diseases GeneRIF Gene Lists
Set type: genes associated with a disease
Resource: https://www.ncbi.nlm.nih.gov/gene/about-generif

Genes (162):
ACADL, ACADM, ACADS, ACADVL, ADCYAP1, ADCYAP1R1, ADRB1, APOE, AQP4, ASCL1, ATP1A3, BAG3, BDNF, BMP2, C4B, CACNA1C, CALM1, CALM2, CASP3, CASQ2, CAV3, CAVIN1, CCL3, CD14, CHRNA7,
CLCNKB, COMT, CPT1A, CPT2, CR1, CRLF1, CYP1A1, DBH, DEPDC5, DPP4, ECE1, EDN1, ELN, EN1, ERG, F2, F5, FEV, FHL1, FLNC, FMO3, FOS, G6PC1, GCK, GFI1,
GJA1, GNAS, GNB3, GPD1L, GRIN1, GSTT1, HADHA, HCN4, HCRT, HSPD1, HSPE1, HTR1A, HTR2A, IFNG, IL10, IL1A, IL1B, IL1RN, IL2, IL4, IL6, IL6R, KCND3, KCNE1, KCNE2,
KCNH2, KCNJ10, KCNJ2, KCNJ5, KCNJ8, KCNK3, KCNQ1, KCNQ2, KCNT1, KLHL7, LDB3, LDLR, LIFR, LMNA, MAOA, MAP2, MBL2, MECP2, MIPEP, MSR1, MT-ND1, MT-ND3, MTHFR, MYBPC3, MYD88,
MYH7, NKX2-5, NOS1, NOS1AP, NPPB, NPRL2, NPRL3, NR0B1, NTRK2, P2RY1, PHOX2A, PHOX2B, PKP2, PPA2, PRKAG2, PRRT2, RET, RYR1, RYR2, SCN1B, SCN2B, SCN3B, SCN4A, SCN4B, SCN5A,
SCN8A, SCN9A, SDHA, SFTPA1, SFTPA2, SFTPD, SLC22A5, SLC25A20, SLC37A4, SLC6A3, SLC6A4, SLC6A5, SLC9A3, SNAI2, SNTA1, SST, SSTR2, SULT1A1, TAB2, TAB3, TACR1, TAFAZZIN, TGFB1, TH, TLX3,
TNF, TNNT2, TPH2, TPM1, TRBV3-1, TRDN, TRPM4, TSPY1, TSPYL1, UCP1, UNC13D, VEGFA

Gene list: Sudden infant death syndrome
